Gene list: Mental retardation X-linked syndromic 7
Species: Homo sapiens
Database: Enrichr library Rare Diseases AutoRIF Gene Lists
Set type: genes associated with a disease
Resource: https://amp.pharm.mssm.edu/geneshot/

Genes (47):
SGO1, CDKL5, OPHN1, SLC6A8, GRM5, ZCCHC12, RP2, GDI1, TIMP1, ATRX, FXR1, WAPL, PAM, FXR2, KIT, SLC9A7, CUL4B, MECP2, DLG3, RPS6KA3, ARHGEF6, CASK, STAG2, ACSL4, PAK3,
GNAS, NXF5, SYN1, MBP, CRP, SLC9A6, RBM10, CHM, GCG, VCX3A, PTH, UXT, FMR1, RGN, ARX, STS, ELK1, MPG, ZNF157, AFF2, EGR4, CHST7
